cachexia
Mus musculus, Mouse Genome Informatics, Mammalian Phenotype annotations of single-gene genotypes

general weight loss and wasting occurring in the course of chronic disease

Identifier: MP:0005150
Synonyms: emaciation; wasting
Parent terms: is a weight loss

Genes whose perturbation gives this phenotype (123):
- 1700016L21Rik (RIKEN cDNA 1700016L21 gene): 1700016L21Rik<Tg(Itgax-HBEGF/EGFP)57Lan>/0 PMID:17911589
- Abcb1a (ATP-binding cassette, sub-family B member 1A): Abcb1a<tm1Bor>/Abcb1a<tm1Bor> PMID:9820555
- Abl1 (Abl proto-oncogene 1, non-receptor tyrosine kinase): Abl1<tm1Mlg>/Abl1<tm1Mlg> PMID:2065352
- ag (agitans): ag/ag
- Aire (autoimmune regulator): Aire<tm1.1Doi>/Aire<tm1.1Doi> PMID:16172259
- Alpl (alkaline phosphatase, liver/bone/kidney): Alpl<tm1Jlm>/Alpl<tm1Jlm> PMID:9056646
- anx (anorexia): anx/anx PMID:6595305; anx/anx
- Arih2 (ariadne RBR E3 ubiquitin protein ligase 2): Arih2<tm1Mak>/Arih2<tm1Mak> PMID:23179078
- Asah1 (N-acylsphingosine amidohydrolase 1): Asah1<tm1Medin>/Asah1<tm1Medin> PMID:23681708
- Atp2a2 (ATPase, Ca++ transporting, cardiac muscle, slow twitch 2): Atp2a2<tm1Ges>/Atp2a2<+> PMID:11389134
- Atp7a (ATPase, copper transporting, alpha polypeptide): Atp7a<Mo-blo>/Y PMID:1115218; Atp7a<Mo-blo>/Atp7a<+> PMID:1115218; Atp7a<Mo-ml>/Y
- Atp8a2 (ATPase, aminophospholipid transporter-like, class I, type 8A, member 2): Atp8a2<wl-vmd>/Atp8a2<wl-vmd> PMID:1634998
- Atr (ataxia telangiectasia and Rad3 related): Atr<tm1Ofc>/Atr<tm1Ofc> PMID:19620979
- Atxn1 (ataxin 1): Atxn1<tm1Hzo>/Atxn1<+> PMID:12086639
- Atxn1l (ataxin 1-like): Atxn1l<tm2.1Hzo>/Atxn1l<tm2.1Hzo> PMID:22014525
- Bace1 (beta-site APP cleaving enzyme 1): Bace1<tm1Psa>/Bace1<tm1Psa> PMID:15987683
- Bcl2 (B cell leukemia/lymphoma 2): Bcl2<tm1Sjk>/Bcl2<tm1Sjk> PMID:8402909
- bd (bradypneic): bd/bd PMID:893991
- Bhlha15 (basic helix-loop-helix family, member a15): Bhlha15<tm2(Kras)Skz>/Bhlha15<+> PMID:16397237
- Bub1b (BUB1B, mitotic checkpoint serine/threonine kinase): Bub1b<tm1Jvd>/Bub1b<tm1Jvd> PMID:15208629
- C9orf72 (C9orf72, member of C9orf72-SMCR8 complex): C9orf72<tm1Eggn>/C9orf72<tm1Eggn> PMID:27412785; C9orf72<tm1Eggn>/C9orf72<+> PMID:27412785; C9orf72<tm1.1Eggn>/C9orf72<tm1.1Eggn> PMID:27412785; 1 more
- Cacnb4 (calcium channel, voltage-dependent, beta 4 subunit): Cacnb4<lh>/Cacnb4<lh> PMID:5037658
- Cavin3 (caveolae associated 3): Cavin3<tm1Pemi>/Cavin3<tm1Pemi> PMID:24069528
- Cd74 (CD74 antigen (invariant polypeptide of major histocompatibility complex, class II antigen-associated)): Cd74<tm1Liz>/Cd74<tm1Liz> PMID:8098731
- Cftr (CF transmembrane conductance regulator): Cftr<tm1Bay>/Cftr<tm1Bay> PMID:7505691
- Cntn1 (contactin 1): Cntn1<tm1Brns>/Cntn1<tm1Brns> PMID:10595523
- Col10a1 (collagen, type X, alpha 1): Col10a1<tm1Bhr>/Col10a1<tm1Bhr> PMID:10811836
- Ctsd (cathepsin D): Ctsd<m1J>/Ctsd<m1J>
- Ctsf (cathepsin F): Ctsf<tm1Hap>/Ctsf<tm1Hap> PMID:16508006
- Ctsl (cathepsin L): Ctsl<nkt>/Ctsl<nkt> PMID:10199917
- Cux1 (cut-like homeobox 1): Cux1<tm1Rhsc>/Cux1<tm1Rhsc> PMID:11739170
- Cycs (cytochrome c, somatic): Cycs<tm1Mak>/Cycs<tm1Mak> PMID:15907471
- Dab1 (disabled 1): Dab1<scm-2J>/Dab1<scm-2J>
- Derl2 (Der1-like domain family, member 2): Derl2<tm1.2Hpl>/Derl2<tm1.2Hpl> PMID:21220515
- Dnajc11 (DnaJ heat shock protein family (Hsp40) member C11): Dnajc11<spc>/Dnajc11<spc> PMID:25111180
- Dsg3 (desmoglein 3): Dsg3<sqk>/Dsg3<sqk> PMID:25542773
- Dst (dystonin): Dst<dt-39J>/Dst<dt-39J>
- Ednrb (endothelin receptor type B): Ednrb<tm1Ywa>/Ednrb<tm1Ywa> PMID:8001159; Ednrb<tm1.1Nrd>/Ednrb<tm1.1Nrd> PMID:26240367
- Egfr (epidermal growth factor receptor): Egfr<tm1Mag>/Egfr<tm1Mag> PMID:7618084; Egfr<tm1Wag>/Egfr<tm1Wag> PMID:7618085
- Elf3 (E74-like factor 3): Elf3<tm1Pjh>/Elf3<tm1Pjh> PMID:11984530
- Ercc2 (excision repair cross-complementing rodent repair deficiency, complementation group 2): Ercc2<tm1Jhjh>/Ercc2<tm2(ERCC2)Jhjh> PMID:9651581; Ercc2<tm2(ERCC2)Jhjh>/Ercc2<tm2(ERCC2)Jhjh> PMID:11950998; Ercc2<tm3Jhjh>/Ercc2<tm3Jhjh> PMID:16904611
- Fan1 (FANCD2/FANCI-associated nuclease 1): Fan1<tm1a(KOMP)Wtsi>/Fan1<tm1a(KOMP)Wtsi> PMID:27026368
- fm (foam cell reticulosis): fm/fm PMID:970440
- Foxj1 (forkhead box J1): Foxj1<tm1Bph>/Foxj1<tm1Bph> PMID:9739041
- Foxn1 (forkhead box N1): Foxn1<nu-str>/Foxn1<nu-str>
- Foxp3 (forkhead box P3): Foxp3<sf>/Y PMID:2053595; Foxp3<tm3(HBEGF/GFP)Ayr>/Foxp3<tm3(HBEGF/GFP)Ayr> PMID:17136045
- Fshr (follicle stimulating hormone receptor): Fshr<tm1Saco>/Fshr<tm1Saco> PMID:11459817
- Fto (FTO alpha-ketoglutarate dependent dioxygenase): Fto<tm1.3Pzg>/Fto<tm1.3Pzg> PMID:21103374; Fto<tm1.2Pzg>/Fto<tm1.2Pzg> PMID:21103374
- Galc (galactosylceramidase): Galc<tm1Wngr>/Galc<tm1Wngr> PMID:11461188; Galc<twi-5J>/Galc<twi-5J>; Galc<twi>/Galc<twi> PMID:7417782
- Gimap5 (GTPase, IMAP family member 5): Gimap5<m1Btlr>/Gimap5<m1Btlr> PMID:20190135
- Glb1 (galactosidase, beta 1): Glb1<tm1Jmat>/Glb1<tm1Jmat> PMID:9337086
- Gpr132 (G protein-coupled receptor 132): Gpr132<tm1Witt>/Gpr132<tm1Witt> PMID:11371358
- Gt(ROSA)26Sor (gene trap ROSA 26, Philippe Soriano): Gt(ROSA)26Sor<tm1(RNAi:Bmpr2)Dliu>/Gt(ROSA)26Sor<+> PMID:17496203
- Hacd2 (3-hydroxyacyl-CoA dehydratase 2): Hacd2<tm1a(EUCOMM)Hmgu>/Hacd2<tm1a(EUCOMM)Hmgu> PMID:36693621
- Hells (helicase, lymphoid specific): Hells<tm1Rarc>/Hells<tm1Rarc> PMID:15105378
- Hgs (HGF-regulated tyrosine kinase substrate): Hgs<tn>/Hgs<tn> PMID:6024256
- Hmbs (hydroxymethylbilane synthase): Hmbs<tm1.1Rjde>/Hmbs<tm2.1Rjde> PMID:30615115
- Hmgb1 (high mobility group box 1): Hmgb1<tm1Meb>/Hmgb1<tm1Meb> PMID:10391216
- Hmox1 (heme oxygenase 1): Hmox1<tm1Poss>/Hmox1<tm1Poss> PMID:9380735
- Hnf1a (HNF1 homeobox A): Hnf1a<tm1Mya>/Hnf1a<tm1Mya> PMID:8598044; Hnf1a<tm2Mya>/Hnf1a<tm2Mya> PMID:8598044
- Htr3a (5-hydroxytryptamine (serotonin) receptor 3A): Htr3a<tm1Ckn>/Htr3a<tm1Ckn> PMID:15201326
- Hydin (HYDIN, axonemal central pair apparatus protein): Hydin<hy3>/Hydin<hy3>
- Ifit1 (interferon-induced protein with tetratricopeptide repeats 1): Ifit1<tm1(KOMP)Vlcg>/Ifit1<tm1(KOMP)Vlcg> PMID:24198415
- Ighmbp2 (immunoglobulin mu DNA binding protein 2): Ighmbp2<em1Cx>/Ighmbp2<em1Cx> PMID:36413117
- Il10 (interleukin 10): Il10<tm1Cgn>/Il10<tm1Cgn> PMID:8402911
- Il2 (interleukin 2): Il2<tm1Hor>/Il2<tm1Hor> PMID:7595226
- Il2ra (interleukin 2 receptor, alpha chain): Il2ra<tm1Dw>/Il2ra<tm1Dw> PMID:7584142
- Inha (inhibin alpha): Inha<tm1Bay>/Inha<tm1Bay> PMID:8090730; Inha<tm1Bay>/Inha<tm1Bay> PMID:12855748
- Inhba (inhibin beta-A): Inhba<tm1Zuk>/Inhba<tm2Zuk> PMID:10932194
- Inpp5d (inositol polyphosphate-5-phosphatase D): Inpp5d<m1Btlr>/Inpp5d<m1Btlr>
- Kif26a (kinesin family member 26A): Kif26a<tm1.1Noh>/Kif26a<tm1.1Noh> PMID:19914172
- Lama2 (laminin, alpha 2): Lama2<dy>/Lama2<dy> PMID:16589799; Lama2<dy-Pas>/Lama2<dy-Pas> PMID:12609503
- Lhx3 (LIM homeobox protein 3): Lhx3<tm1.1Sjr>/Lhx3<tm1.1Sjr> PMID:21149718
- Lmod3 (leiomodin 3 (fetal)): Lmod3<em1Eno>/Lmod3<em1Eno> PMID:25774500
- Mapt (microtubule-associated protein tau): Mapt<tm1(Mecp2)Jae>/Mapt<tm1(Mecp2)Jae> PMID:15069197
- Mbd5 (methyl-CpG binding domain protein 5): Mbd5<tm1.2Gxu>/Mbd5<tm1.2Gxu> PMID:23077600
- Mecp2 (methyl CpG binding protein 2): Mecp2<tm1.1Jae>/Y PMID:11242118
- Med30 (mediator complex subunit 30): Med30<m1Btlr>/Med30<m1Btlr>
- Mefv (Mediterranean fever): Mefv<tm3.1(MEFV)Chae>/Mefv<tm3.1(MEFV)Chae> PMID:21600797; Mefv<tm4.1(MEFV)Chae>/Mefv<tm4.1(MEFV)Chae> PMID:21600797; Mefv<tm5.1(MEFV)Chae>/Mefv<tm5.1(MEFV)Chae> PMID:21600797
- Mmp14 (matrix metallopeptidase 14 (membrane-inserted)): Mmp14<tm1Hbh>/Mmp14<tm1Hbh> PMID:10520996; Mmp14<tm1Ktry>/Mmp14<tm1Ktry> PMID:10737763
- Mpv17 (MpV17 mitochondrial inner membrane protein): Mpv17/Mpv17 PMID:1696177
- Mrpl3 (mitochondrial ribosomal protein L3): Mrpl3<dcr>/Mrpl3<dcr> PMID:21217823
- Mtm1 (X-linked myotubular myopathy gene 1): Mtm1<tm1.1Jman>/Y PMID:12391329
- Ncoa3 (nuclear receptor coactivator 3): Ncoa3<tm1Jxu>/Ncoa3<tm1Jxu> PMID:10823921
- Ndfip1 (Nedd4 family interacting protein 1): Ndfip1<Gt(RRD002)Byg>/Ndfip1<Gt(RRD002)Byg> PMID:17137798
- Nfe2l2 (nuclear factor, erythroid derived 2, like 2): Nfe2l2<tm1Mym>/Nfe2l2<tm1Mym> PMID:18395094
- Nkx2-3 (NK2 homeobox 3): Nkx2-3<tm1Hha>/Nkx2-3<tm1Hha> PMID:10207146
- nmf65: nmf65/nmf65
- Notch3 (notch 3): Notch3<hpbk>/Notch3<hpbk>
- Nr1h4 (nuclear receptor subfamily 1, group H, member 4): Nr1h4<tm1Gonz>/Nr1h4<tm1Gonz> PMID:11030617
- Ostm1 (osteopetrosis associated transmembrane protein 1): Ostm1<gl>/Ostm1<gl>
- Parl (presenilin associated, rhomboid-like): Parl<tm1.1Bdes>/Parl<tm1.1Bdes> PMID:16839884
- Pax7 (paired box 7): Pax7<tm1.1(rtTA)Sjl>/Pax7<tm1.1(rtTA)Sjl> PMID:22869749
- Pkp3 (plakophilin 3): Pkp3<tm1.1Fvr>/Pkp3<tm1.1Fvr> PMID:18079750
- Plau (plasminogen activator, urokinase): Plau<tm1Mlg>/Plau<tm1Mlg> PMID:20466854
- Plg (plasminogen): Plg<tm1Jld>/Plg<tm1Jld> PMID:8929539
- Ppargc1a (peroxisome proliferative activated receptor, gamma, coactivator 1 alpha): Ppargc1a<tm1Brsp>/Ppargc1a<tm1Brsp> PMID:16775082
- Pthlh (parathyroid hormone-like peptide): Pthlh<tm2Ack>/Pthlh<tm2Ack> PMID:19091948
- Ptprs (protein tyrosine phosphatase receptor type S): Ptprs<tm1Dro>/Ptprs<tm1Dro> PMID:12471016
- Rab8a (RAB8A, member RAS oncogene family): Rab8a<tm1.2Aha>/Rab8a<tm1.2Aha> PMID:17597763; Rab8a<tm1Aha>/Rab8a<tm1Aha> PMID:17597763
- Rag2 (recombination activating gene 2): Rag2<tm1Avla>/Rag2<tm1Avla> PMID:17476358
- Rb1 (RB transcriptional corepressor 1): Rb1<tm1Brd>/Rb1<+> PMID:8134105; Rb1<tm1Tyj>/Rb1<+> PMID:1406933; Rb1<tm1Tyj>/Rb1<tm2Tyj> PMID:7925270
- Relb (Relb proto-oncogene, NFKB subunit): Relb<Tg(H2-K1/GH1)106Bri>/Relb<Tg(H2-K1/GH1)106Bri> PMID:1443055
- Ryk (receptor-like tyrosine kinase): Ryk<tm1Stac>/Ryk<tm1Stac> PMID:10932185
- Scgb1a1 (secretoglobin, family 1A, member 1): Scgb1a1<tm1Abm>/Scgb1a1<tm1Abm> PMID:9162006
- Sclt1 (sodium channel and clathrin linker 1): Sclt1<Tg(CAG-sb10)1Dla>/Sclt1<Tg(CAG-sb10)1Dla> PMID:28486600
- Skil (SKI-like proto-oncogene): Skil<tm1Sis>/Skil<+> PMID:10811619
- Slc19a3 (solute carrier family 19, member 3): Slc19a3<tm1Said>/Slc19a3<tm1Said> PMID:19879271
- Slc40a1 (solute carrier family 40 (iron-regulated transporter), member 1): Slc40a1<tm1.1Mmfe>/Slc40a1<tm1.1Mmfe> PMID:25100063
- Slc4a4 (solute carrier family 4 (anion exchanger), member 4): Slc4a4<tm1Ges>/Slc4a4<tm1Ges> PMID:17192275
- Sprtn (SprT-like N-terminal domain): Sprtn<tm1Yjm>/Sprtn<tm1Yjm> PMID:25501849
- Tgfb1 (transforming growth factor, beta 1): Tgfb1<tm1N>/Tgfb1<tm1N> PMID:8421714; Tgfb1<tm1Doe>/Tgfb1<tm1Doe> PMID:1436033
- Tnip1 (TNFAIP3 interacting protein 1): Tnip1<Gt(E059E05)Wrst>/Tnip1<Gt(E059E05)Wrst> PMID:22011580
- Traf2 (TNF receptor-associated factor 2): Traf2<tm1Mak>/Traf2<tm1Mak> PMID:9390694
- Trms: Trms/Trms<+>
- Trp73 (transformation related protein 73): Trp73<tm1Fmc>/Trp73<tm1Fmc> PMID:10716451
- Twist2 (twist basic helix-loop-helix transcription factor 2): Twist2<tm1(cre)Dor>/Twist2<tm1(cre)Dor> PMID:12553906
- Twsg1 (twisted gastrulation BMP signaling modulator 1): Twsg1<tm1Nosa>/Twsg1<tm1Nosa> PMID:12665593
- Wwox (WW domain-containing oxidoreductase): Wwox<tm1Ria>/Wwox<tm1Ria> PMID:18487609; Wwox<tm1.1Mald>/Wwox<tm1.1Mald> PMID:19936220
- Zdhhc13 (zinc finger, DHHC domain containing 13): Zdhhc13<skc4>/Zdhhc13<skc4> PMID:20548961
- Zfand2b (zinc finger, AN1 type domain 2B): Zfand2b<tm1Otin>/Zfand2b<tm1Otin> PMID:26692333
- Zfp106 (zinc finger protein 106): Zfp106<em1Blk>/Zfp106<em1Blk> PMID:28072389; Zfp106<tm1b(KOMP)Wtsi>/Zfp106<tm1b(KOMP)Wtsi> PMID:28072389
- Zmpste24 (zinc metallopeptidase, STE24): Zmpste24<tm1Sgy>/Zmpste24<tm1Sgy> PMID:12235369
